Organism: Gallus gallus
Source: miRDB v6.0
Method: targets predicted by MirTarget, scored from 50 to 100; a score above 80 is most likely real

Predicted targets, score 80 to 90 (35):
- TRPM5 (transient receptor potential cation channel, subfamily M, member 5)
- PCASP3 (paracaspase 3)
- GDI1 (GDP dissociation inhibitor 1)
- ECSCR (endothelial cell surface expressed chemotaxis and apoptosis regulator)
- NR4A3 (nuclear receptor subfamily 4 group A member 3)
- MELTF (melanotransferrin)
- ABHD12 (abhydrolase domain containing 12)
- NOXO1 (NADPH oxidase organizer 1)
- SPIA9 (serpin family A member 1)
- GTF2E2 (general transcription factor IIE subunit 2)
- CALM1 (calmodulin 1)
- CALHM1 (calcium homeostasis modulator 1)
- MCEE (methylmalonyl-CoA epimerase)
- AGPAT3 (1-acylglycerol-3-phosphate O-acyltransferase 3)
- ANKRD13A (ankyrin repeat domain 13A)
- DOCK7 (dedicator of cytokinesis 7)
- PNLIPRP1 (pancreatic lipase related protein 1)
- ULK1 (unc-51 like autophagy activating kinase 1)
- ARID5B (AT-rich interaction domain 5B)
- KCNJ2 (Potassium inwardly rectifying channel subfamily J member 2)
- DENND10 (DENN domain containing 10)
- UGCG (UDP-glucose ceramide glucosyltransferase)
- MFSD2B (major facilitator superfamily domain containing 2B)
- KBTBD2 (kelch repeat and BTB domain containing 2)
- SELENOT (selenoprotein T)
- CRKL (CRK like proto-oncogene, adaptor protein)
- ARVCF (armadillo repeat gene deleted in velocardiofacial syndrome)
- CPEB1 (cytoplasmic polyadenylation element binding protein 1)
- PHACTR2 (phosphatase and actin regulator 2)
- TMEM47 (transmembrane protein 47)
- ARHGAP12 (Rho GTPase activating protein 12)
- ABCB9 (ATP binding cassette subfamily B member 9)
- ZWILCH (zwilch kinetochore protein)
- CLDN5 (claudin 5)
- GOLGA3 (golgin A3)

Predicted targets, score 90 to 100 (13):
- ADAM10 (ADAM metallopeptidase domain 10)
- CCDC88A (coiled-coil domain containing 88A)
- CHSY3 (chondroitin sulfate synthase 3)
- HTRA3 (HtrA serine peptidase 3)
- KCNK2 (potassium two pore domain channel subfamily K member 2)
- MORN3 (MORN repeat containing 3)
- PLPP3 (phospholipid phosphatase 3)
- RHOH (ras homolog family member H)
- RNF111 (ring finger protein 111)
- SLC27A6 (solute carrier family 27 (fatty acid transporter), member 6)
- SLC39A8 (solute carrier family 39 member 8)
- SLC51AL (organic solute transporter subunit alpha-like)
- USP46 (ubiquitin specific peptidase 46)

Transcript models since retired from RefSeq, score 80 or more (42):
XM_015278680 XM_015291129 XM_015282118 XM_004935790 XM_015279095 XM_015291140 XM_015294111 XM_015291139 XM_015291131 XM_015291134 XM_015288128 XM_015285994 XM_015288675 XM_015275589 XM_015275588 XM_015282122 XM_004949695 XM_015291128 XM_015291146 XM_015282121 XM_015276331 XM_015291143 XM_015275590 XM_015297072 XM_015291136
XM_015291130 XM_003642178 NM_204265 XM_015291145 XM_015291127 XM_015275648 XM_015288121 XM_015283821 XM_015275587 XM_001233399 XM_015291135 XM_015286681 XM_015294110 XM_015291132 XM_015285054 XM_004943633 XM_015294113

microRNA: gga-miR-2984-5p
